Organism: Arabidopsis thaliana
Source: Gene Ontology annotations
Aspect: molecular function
Evidence codes: IDA direct assay

Genes annotated directly (3):
- UGT74F1 (UDP-glycosyltransferase 74 F1): enables, IDA PMID:11641410
- UGT74F2 (UDP-glucosyltransferase 74F2): enables, IDA PMID:11641410
- UGT76B1 (UDP-Glycosyltransferase superfamily protein): enables, IDA PMID:26116607

GO term: salicylic acid glucosyltransferase (glucoside-forming) activity
Catalysis of the reaction: salicylic acid + UDP-glucose = salicylic acid 2-O-glucoside + UDP.
Identifier: GO:0052640
Synonyms: UDP:glucose:2-hydroxybenzoic acid glucosyltransferase (glucoside-forming) activity; UDP:glucose:SA glucosyltransferase (glucoside-forming) activity; UDP:glucose:salicylate glucosyltransferase (glucoside-forming) activity; UDP:glucose:salicylic acid glucosyltransferase (glucoside-forming) activity
Parent terms: is a UDP-glucosyltransferase activity
